# LMLN

Organism: Homo sapiens
Source: miEAA, miRTarBase mature

microRNAs (39):
- hsa-let-7e-5p
- hsa-miR-1304-3p
- hsa-miR-130a-3p
- hsa-miR-130b-3p
- hsa-miR-192-5p
- hsa-miR-19a-3p
- hsa-miR-19b-3p
- hsa-miR-2116-3p
- hsa-miR-215-3p
- hsa-miR-217-5p
- hsa-miR-301a-3p
- hsa-miR-301b-3p
- hsa-miR-3074-3p
- hsa-miR-3184-3p
- hsa-miR-335-5p
- hsa-miR-3664-5p
- hsa-miR-3666
- hsa-miR-374a-5p
- hsa-miR-4295
- hsa-miR-4446-5p
- hsa-miR-4473
- hsa-miR-454-3p
- hsa-miR-4639-3p
- hsa-miR-4671-3p
- hsa-miR-548a-3p
- hsa-miR-548ar-3p
- hsa-miR-548av-3p
- hsa-miR-548az-3p
- hsa-miR-548e-3p
- hsa-miR-548f-3p
- hsa-miR-5582-3p
- hsa-miR-6083
- hsa-miR-6773-3p
- hsa-miR-6794-3p
- hsa-miR-6807-3p
- hsa-miR-6814-5p
- hsa-miR-875-5p
- hsa-miR-944
- hsa-miR-95-5p
